Organism: Homo sapiens
Source: Enrichr library TRANSFAC and JASPAR PWMs (part 3 of 4)
Set type: genes with a predicted binding motif of a transcription factor near the promoter
Resource: http://jaspar.genereg.net/html/DOWNLOAD/

Genes, continued:
MIR1257, MIR1264, MIR1265, MIR1270, MIR1272, MIR1277, MIR128-2, MIR1281, MIR1286, MIR1287, MIR1288, MIR1289-2, MIR1291, MIR1293, MIR1295A, MIR1297, MIR1298, MIR1304, MIR1305, MIR132, MIR1324, MIR133A1, MIR135A2, MIR136, MIR139,
MIR142, MIR146A, MIR146B, MIR1471, MIR147B, MIR148B, MIR152, MIR153-1, MIR153-2, MIR154, MIR155HG, MIR15A, MIR16-2, MIR17HG, MIR181A1, MIR181B1, MIR181B2, MIR181C, MIR182, MIR1827, MIR186, MIR187, MIR190A, MIR190B, MIR1911,
MIR1912, MIR1913, MIR192, MIR196A2, MIR199A1, MIR199A2, MIR204, MIR2052, MIR206, MIR208A, MIR208B, MIR21, MIR210, MIR211, MIR2110, MIR2113, MIR2116, MIR214, MIR215, MIR216A, MIR216B, MIR217, MIR218-2, MIR2277, MIR2355,
MIR23AHG, MIR23B, MIR24-1, MIR25, MIR2861, MIR2909, MIR296, MIR29A, MIR29B1, MIR29B2, MIR301A, MIR302D, MIR302F, MIR30C2, MIR30D, MIR31, MIR3117, MIR3119-1, MIR3120, MIR3121, MIR3122, MIR3123, MIR3124, MIR3125, MIR3126,
MIR3129, MIR3130-1, MIR3132, MIR3136, MIR3138, MIR3140, MIR3146, MIR3150B, MIR3151, MIR3154, MIR3156-1, MIR3156-2, MIR3156-3, MIR3158-2, MIR3160-1, MIR3175, MIR3177, MIR3179-1, MIR3179-2, MIR3179-3, MIR3180-1, MIR3180-2, MIR3180-3, MIR3180-4, MIR3182,
MIR3184, MIR3185, MIR3186, MIR3191, MIR3196, MIR3197, MIR3199-2, MIR3201, MIR320B1, MIR320B2, MIR320C1, MIR320C2, MIR320E, MIR323B, MIR328, MIR335, MIR338, MIR339, MIR33B, MIR340, MIR345, MIR3605, MIR3606, MIR3610, MIR3613,
MIR3615, MIR3616, MIR362, MIR3646, MIR3648-1, MIR3653, MIR3655, MIR3658, MIR365A, MIR3660, MIR3663, MIR3664, MIR3665, MIR3666, MIR3667HG, MIR367, MIR3675, MIR3677, MIR3679, MIR3685, MIR3687, MIR3689A, MIR3691, MIR3692, MIR374B,
MIR374C, MIR376B, MIR377, MIR378C, MIR379, MIR380, MIR381, MIR383, MIR384, MIR3907, MIR3908, MIR3910-1, MIR3911, MIR3912, MIR3914-1, MIR3914-2, MIR3920, MIR3921, MIR3925, MIR3935, MIR3936, MIR3940, MIR3942, MIR3945, MIR409,
MIR410, MIR411, MIR424, MIR4252, MIR4253, MIR4258, MIR4260, MIR4262, MIR4265, MIR4266, MIR4272, MIR4273, MIR4277, MIR4278, MIR4280, MIR4284, MIR4285, MIR4289, MIR429, MIR4290, MIR4291, MIR4294, MIR4295, MIR4296, MIR4298,
MIR4299, MIR4304, MIR431, MIR4311, MIR4313, MIR4314, MIR4315-1, MIR4315-2, MIR4316, MIR432, MIR4320, MIR4321, MIR4323, MIR4324, MIR4327, MIR433, MIR448, MIR450A1, MIR454, MIR484, MIR488, MIR494, MIR495, MIR500B, MIR502,
MIR503, MIR506, MIR507, MIR509-1, MIR509-2, MIR509-3, MIR511, MIR514B, MIR515-1, MIR515-2, MIR516A1, MIR516A2, MIR517B, MIR518F, MIR519A2, MIR519E, MIR520B, MIR520E, MIR520G, MIR521-2, MIR522, MIR527, MIR543, MIR548AA1, MIR548D1,
MIR548F1, MIR548F4, MIR548F5, MIR548G, MIR548H2, MIR548I2, MIR548I3, MIR548I4, MIR548J, MIR548K, MIR548M, MIR548N, MIR548T, MIR548W, MIR548X, MIR548Y, MIR548Z, MIR550A1, MIR550A2, MIR550B1, MIR554, MIR555, MIR556, MIR557, MIR564,
MIR569, MIR572, MIR574, MIR580, MIR581, MIR583, MIR585, MIR586, MIR590, MIR591, MIR592, MIR595, MIR596, MIR599, MIR600, MIR602, MIR603, MIR608, MIR609, MIR610, MIR613, MIR614, MIR617, MIR620, MIR622,
MIR626, MIR627, MIR629, MIR636, MIR637, MIR639, MIR647, MIR648, MIR650, MIR653, MIR654, MIR656, MIR658, MIR660, MIR662, MIR668, MIR676, MIR7-1, MIR711, MIR718, MIR744, MIR758, MIR764, MIR765, MIR767,
MIR770, MIR802, MIR874, MIR876, MIR877, MIR885, MIR888, MIR891A, MIR891B, MIR892A, MIR9-1, MIR9-1HG, MIR9-2, MIR920, MIR921, MIR92A1, MIR934, MIR937, MIR939, MIR941-1, MIR941-2, MIR941-3, MIR942, MIR944, MIR99A,
MIRLET7A2, MIRLET7A3, MIRLET7B, MIRLET7D, MIRLET7G, MIRLET7I, MISO1, MITD1, MITF, MKKS, MKLN1, MKRN1, MKS1, MLANA, MLC1, MLF2, MLH3, MLKL, MLLT10, MLLT3, MLLT6, MLNR, MLST8, MLXIP, MLYCD,
MMACHC, MMD2, MMP1, MMP10, MMP11, MMP12, MMP16, MMP17, MMP2, MMP24, MMP3, MMP7, MMRN1, MNDA, MNMIP1, MOAP1, MOB1A, MOB3A, MOB3C, MOB4, MOBP, MOCS1, MOCS2, MON1A, MORC2,
MORF4L2, MORN2, MORN4, MORN5, MOSMO, MOSPD2, MOSPD3, MOV10, MOV10L1, MOXD1, MPC1, MPEG1, MPLKIP, MPO, MPP1, MPP2, MPP4, MPPE1, MPPED1, MPST, MPV17, MPV17L2, MPZ, MPZL3, MRAS,
MRE11, MREG, MRGPRF, MRGPRG-AS1, MRGPRX1, MRGPRX2, MRM1, MRM3, MRO, MROH7, MROH7-TTC4, MROH9, MRPL11, MRPL14, MRPL18, MRPL20, MRPL21, MRPL22, MRPL23, MRPL27, MRPL33, MRPL40, MRPL42P5, MRPL46, MRPL48,
MRPL50, MRPL51, MRPL9, MRPS12, MRPS14, MRPS18A, MRPS2, MRPS21, MRPS22, MRPS24, MRPS26, MRPS28, MRPS30, MRPS31, MRPS33, MRPS34, MRPS5, MRRF, MRTFB, MRTO4, MS4A1, MS4A12, MS4A2, MS4A6E, MS4A7,
MS4A8, MSANTD3, MSH4, MSH5, MSH5-SAPCD1, MSH6, MSL3, MSLN, MSN, MSRA, MSRB2, MSRB3, MST1L, MST1P2, MST1R, MSTO2P, MSX1, MT1A, MT1DP, MT1F, MT1IP, MT1L, MT1M, MT1X, MTA2,
MTA3, MTAP, MTCH2, MTCL1, MTERF4, MTFR1, MTFR1L, MTG2, MTHFD1, MTHFD1L, MTHFS, MTHFSD, MTIF3, MTMR12, MTMR2, MTMR6, MTMR8, MTMR9LP, MTPN, MTR, MTREX, MTRF1, MTRF1L, MTRFR, MTRNR2L1,
MTRNR2L10, MTRNR2L2, MTRNR2L3, MTRNR2L5, MTRNR2L9, MTSS2, MTUS1, MTUS2, MTVR2, MTX2, MTX3, MUC12, MUC15, MUC2, MUC20, MUC21, MUC22, MUC7, MUCL1, MUL1, MUSTN1, MUTYH, MVB12A, MVB12B, MVK,
MVP, MX1, MXD3, MXI1, MXRA5, MYADM, MYB, MYBL2, MYBPH, MYBPHL, MYC, MYCBP2, MYCNOS, MYCT1, MYEOV, MYF5, MYH1, MYH11, MYH16, MYH3, MYH4, MYL1, MYL11, MYL12A, MYL12B,
MYL2, MYL4, MYL7, MYLK, MYLK2, MYLK4, MYNN, MYO10, MYO16, MYO18A, MYO1E, MYO1H, MYO5C, MYO9A, MYO9B, MYOCD, MYOD1, MYOM1, MYOM2, MYOM3, MYORG, MYOT, MYOZ1, MYOZ3, MYPN,
MYRIP, MZT2A, N4BP2L2, N4BP3, NAA11, NAA15, NAA20, NAA25, NAA35, NAA38, NAA60, NABP2, NACA, NACAD, NAGA, NAGLU, NAIF1, NAIP, NANOS2, NANP, NANS, NAP1L1, NAP1L2, NAP1L4, NAP1L5,
NAP1L6P, NAPA, NAPB, NAPG, NAPSA, NAPSB, NARF, NARS2, NAT1, NAT14, NAT16, NAT9, NATD1, NAV2, NBEA, NBEAL1, NBEAL2, NBL1, NBPF10, NBPF14, NBPF15, NBPF22P, NBPF7P, NCAM1, NCAM2,
NCAPD2, NCBP1, NCBP2, NCDN, NCEH1, NCF1, NCF1C, NCF2, NCK1, NCK2, NCKAP5, NCKAP5L, NCLN, NCOA2, NCOA4, NCOR1, NCR2, NCR3LG1, NCRNA00120, NCRUPAR, NCS1, NCSTN, NDE1, NDNF, NDOR1,
NDP, NDRG2, NDRG4, NDST2, NDST3, NDUFA11, NDUFA12, NDUFA3, NDUFA7, NDUFAF2, NDUFAF4, NDUFAF8, NDUFB1, NDUFB2, NDUFB3, NDUFB7, NDUFB8, NDUFB9, NDUFS1, NDUFS3, NDUFV1, NEB, NECTIN4, NEDD1, NEDD4,
NEDD4L, NEDD8, NEDD8-MDP1, NEFH, NEFL, NEFM, NEIL1, NEK10, NEK3, NEK5, NEK6, NEK7, NELL2, NEMF, NEO1, NEU1, NEUROD2, NEUROD6, NEUROG2, NEXN, NF1P1, NF2, NFASC, NFATC1, NFATC2IP,
NFATC3, NFATC4, NFE2, NFE2L1, NFE2L2, NFE2L3, NFIC, NFIL3, NFKB2, NFKBIB, NFKBID, NFKBIL1, NFKBIZ, NFU1, NFXL1, NFYA, NFYB, NFYC, NGB, NGDN, NGEF, NGF, NGFR, NGLY1, NGRN,
NHEJ1, NHLH2, NHP2, NHS, NHSL1, NHSL1-AS1, NIBAN1, NIBAN2, NIBAN3, NICOL1, NID2, NIF3L1, NINJ1, NINL, NIPAL1, NIPAL2, NIPAL3, NIPAL4, NIPSNAP1, NIPSNAP3A, NIPSNAP3B, NISCH, NIT1, NKAIN1, NKAIN3,
NKD2, NKG7, NKIRAS1, NKIRAS2, NKX2-1, NKX2-8, NKX6-1, NLGN4X, NLRP1, NLRP10, NLRP11, NLRP3, NLRP6, NLRX1, NMD3, NME1, NME1-NME2, NME2, NME5, NMI, NMRAL1, NMRK1, NMS, NMT1, NMT2,
NMUR1, NNMT, NNT, NOAZFP, NOB1, NOCT, NOD1, NOG, NOL10, NOL3, NOL4, NOL4L, NOM1, NOMO3, NOP10, NOP56, NOP9, NOPCHAP1, NOS1AP, NOSTRIN, NOTCH1, NOTCH2NLA, NOTCH4, NOTO, NOX3,
NOX5, NPAP1, NPAS3, NPAS4, NPB, NPBWR1, NPBWR2, NPC2, NPEPL1, NPFFR1, NPFFR2, NPHP1, NPHS2, NPL, NPLOC4, NPPA, NPPC, NPR2, NPRL3, NPS, NPSR1, NPTN, NPY, NQO1, NQO2,
NR0B1, NR0B2, NR1H2, NR1H3, NR1I2, NR2C2, NR2C2AP, NR2E1, NR2E3, NR2F1-AS1, NR2F2, NR3C1, NR4A1, NR4A3, NRARP, NRAS, NRBP1, NRDE2, NREP, NRF1, NRG1, NRG4, NRIP2, NRXN2, NRXN3,
NSA2, NSD1, NSDHL, NSF, NSG1, NSL1, NSMAF, NSMCE3, NSMCE4A, NSUN4, NSUN5P2, NSUN7, NT5C2, NT5C3A, NT5C3B, NT5DC1, NT5E, NTAN1, NTF3, NTMT1, NTN1, NTN5, NTNG1, NTPCR, NTRK2,
NTS, NTSR1, NUAK1, NUAK2, NUCLEOLIN, NUDC, NUDCD1, NUDT1, NUDT10, NUDT11, NUDT12, NUDT15, NUDT16, NUDT16L2P, NUDT2, NUDT21, NUDT22, NUDT5, NUDT7, NUDT9P1, NUFIP2, NUMA1, NUP155, NUP160, NUP188,
NUP35, NUP42, NUP50, NUP58, NUP62, NUTM2D, NWD2, NXF2, NXF2B, NXF3, NXF5, NXN, NXPE1, NXPE3, NXPH1, NXPH2, NXPH3, NXPH4, NYAP2, NYX, OAF, OAS1, OAZ3, OBP2B, OC90,
OCIAD2, OCLM, OCLN, ODAD4, ODAPH, ODC1, ODF2L, ODR4, OFD1, OGDH, OGDHL, OGFOD3, OGFR, OGN, OGT, OIP5, OLAH, OLFM2, OLFML1, OLFML2B, OLFML3, OLIG2, OLIG3, OMA1, OMP,
ONECUT1, OPALIN, OPCML, OPLAH, OPN3, OPN5, OPRK1, OPRL1, OPRM1, OR10A3, OR10A4, OR10A5, OR10A6, OR10A7, OR10AG1, OR10C1, OR10G3, OR10G4, OR10G7, OR10G8, OR10G9, OR10H2, OR10H3, OR10J3, OR10J5,
OR10K1, OR10K2, OR10Q1, OR10R2, OR10S1, OR10W1, OR10X1, OR10Z1, OR11A1, OR11G2, OR11H1, OR11H12, OR11H2, OR12D2, OR12D3, OR13C8, OR13C9, OR13G1, OR13H1, OR13J1, OR14I1, OR1A1, OR1A2, OR1D2, OR1D4,
OR1D5, OR1I1, OR1J2, OR1J4, OR1K1, OR1L6, OR1L8, OR1M1, OR1N1, OR1Q1, OR2A14, OR2A2, OR2A25, OR2A5, OR2AG1, OR2AT4, OR2B2, OR2C1, OR2D3, OR2F1, OR2F2, OR2G2, OR2G6, OR2H2, OR2J3,
OR2K2, OR2L13, OR2L1P, OR2L3, OR2L8, OR2M1P, OR2M3, OR2M4, OR2M5, OR2S2, OR2T1, OR2T11, OR2T27, OR2T29, OR2T3, OR2T34, OR2T5, OR2T8, OR2W1, OR2W5, OR3A2, OR3A3, OR3A4P, OR4A16, OR4A47,
OR4C12, OR4C13, OR4C15, OR4C16, OR4C3, OR4C45, OR4D2, OR4F13P, OR4F15, OR4F16, OR4F21, OR4F29, OR4F3, OR4K1, OR4K13, OR4K2, OR4K5, OR4L1, OR4M2, OR4N4, OR4S1, OR4S2, OR4X2, OR51A2, OR51B2,
OR51B5, OR51E1, OR51E2, OR51F1, OR51G1, OR51G2, OR51I2, OR51Q1, OR51T1, OR51V1, OR52B4, OR52D1, OR52E2, OR52E4, OR52E6, OR52J3, OR52K2, OR52L1, OR52M1, OR52N4, OR56A1, OR56A3, OR56B1, OR5A2, OR5AC2,
OR5AK2, OR5AK4P, OR5AP2, OR5AU1, OR5B17, OR5B2, OR5B3, OR5C1, OR5D16, OR5H14, OR5H2, OR5H6, OR5I1, OR5K1, OR5K2, OR5L1, OR5L2, OR5M1, OR5M3, OR5M9, OR5P2, OR5P3, OR5T2, OR5V1, OR6A2,
OR6B2, OR6C3, OR6C4, OR6C6, OR6C65, OR6C70, OR6C76, OR6F1, OR6K2, OR6K6, OR6M1, OR6N1, OR6N2, OR6S1, OR6V1, OR6W1P, OR7C1, OR7E156P, OR7E24, OR8B4, OR8B8, OR8D2, OR8D4, OR8H3, OR8I2,
OR8J1, OR8J3, OR8K5, OR8S1, OR8U3, OR9A2, OR9A4, OR9G1, OR9G9, OR9I1, OR9Q1, OR9Q2, ORAI1, ORC4, ORC6, ORM1, ORMDL1, OS9, OSBP, OSBPL1A, OSBPL6, OSBPL9, OSCP1, OSGIN1, OSGIN2,
OSMR, OSTC, OSTM1, OSTN, OTC, OTOA, OTOL1, OTOP2, OTOP3, OTOS, OTUB1, OTUB2, OTUD3, OTUD5, OTUD6B, OTUD7A, OTULIN, OTX2, OTX2-AS1, OVOL2, OXCT1, OXCT2, OXGR1, OXNAD1, OXR1,
OXSR1, OXT, P2RX1, P2RX2, P2RX3, P2RX4, P2RX5, P2RX5-TAX1BP3, P2RX6, P2RX7, P2RY10, P2RY11, P2RY12, P2RY13, P2RY14, P2RY2, P2RY6, P3H2, P4HA2, P4HTM, PA2G4, PA2G4P4, PABIR1, PABIR2, PABIR3,
PABPC1L, PABPC1P2, PABPC3, PABPC4L, PACRG, PACRGL, PACS2, PACSIN1, PACSIN2, PADI2, PADI3, PAF1, PAFAH1B1, PAFAH1B2, PAG1, PAGE2, PAGE3, PAGR1, PAH, PAICS, PAIP1, PAIP2, PAK2, PAK3, PALD1,
PALLD, PALMD, PALS1, PALS2, PAM, PAM16, PANK1, PANK2, PANK3, PANK4, PANX3, PAOX, PAPOLA, PAPOLG, PAPPA2, PAQR9, PAR4, PARD6B, PARG, PARL, PARP1, PARP11, PARP14, PARP16, PARPBP,
PART1, PARVB, PARVG, PATE1, PATL2, PAWR, PAX3, PAX4, PAX8, PAXX, PBK, PBOV1, PBRM1, PBX2, PBX3, PC, PCA3, PCARE, PCAT4, PCBD1, PCBD2, PCBP2, PCBP3, PCBP4, PCDH1,
PCDH10, PCDH11X, PCDH12, PCDH15, PCDH18, PCDH19, PCDH20, PCDH7, PCDH8, PCDH9, PCDHA13, PCDHA2, PCDHA3, PCDHA5, PCDHA6, PCDHA7, PCDHA8, PCDHA9, PCDHAC2, PCDHB10, PCDHB11, PCDHB12, PCDHB13, PCDHB16, PCDHB17P,
PCDHB18P, PCDHB2, PCDHB3, PCDHB6, PCDHB7, PCDHB8, PCDHGA1, PCDHGA10, PCDHGA12, PCDHGA2, PCDHGA3, PCDHGA4, PCDHGA6, PCDHGA9, PCDHGB4, PCDHGB7, PCDHGB8P, PCDHGC3, PCDHGC4, PCED1A, PCED1B, PCGEM1, PCGF1, PCGF2, PCK2,
PCLO, PCMTD1, PCNAP1, PCNP, PCNX2, PCNX3, PCP4L1, PCSK2, PCSK6, PCTP, PCYOX1L, PCYT1B, PCYT2, PDC, PDCD1, PDCD10, PDCD11, PDCD2, PDCD4, PDCD6, PDCL2, PDE11A, PDE12, PDE1A, PDE1B,
PDE1C, PDE2A, PDE3A, PDE4A, PDE4B, PDE4C, PDE4D, PDE4DIP, PDE5A, PDE6B, PDE6C, PDE7A, PDE7B, PDE8B, PDE9A, PDF, PDGFB, PDGFC, PDGFD, PDGFRA, PDGFRL, PDHA1, PDHA2, PDHB, PDHX,
PDIA3, PDIA5, PDIK1L, PDK4, PDLIM4, PDP1, PDP2, PDS5B, PDSS1, PDSS2, PDXDC1, PDYN, PDZD11, PDZD4, PDZD7, PDZD9, PDZK1, PDZRN3, PDZRN4, PEA15, PEAK1, PEAK3, PEF1, PEG10, PEG3-AS1,
PELI1, PELI2, PELO, PELP1, PEMT, PENK, PER3, PES1, PET117, PEX10, PEX11B, PEX13, PEX14, PEX2, PEX26, PEX39, PEX5, PEX5L, PFDN1, PFDN2, PFDN5, PFDN6, PFKFB3, PFKFB4, PFKM,
PFKP, PFN1, PFN3, PGAM1, PGAM5, PGAP2, PGAP4, PGBD3, PGBD4, PGBD5, PGBDF, PGBP, PGCKA1, PGD, PGGHG, PGGT1B, PGM1, PGM2, PGM2L1, PGM3, PGPEP1L, PGR, PGRMC2, PHACTR2, PHACTR3,
PHACTR4, PHAF1, PHB1, PHB2, PHC3, PHF10, PHF12, PHF14, PHF19, PHF2, PHF23, PHF2P1, PHF6, PHF7, PHF8, PHGDH, PHIP, PHKB, PHLDA1, PHLDA3, PHLDB2, PHLDB3, PHLPP2, PHOX2B, PHRF1,
PHYH, PI16, PI3, PI4K2A, PI4KA, PI4KAP1, PIAS2, PIAS3, PICK1, PICSAR, PID1, PIDD1, PIEZO1, PIEZO2, PIF1, PIGA, PIGB, PIGF, PIGM, PIGT, PIGW, PIH1D1, PIH1D2, PIK3AP1, PIK3C2A,
PIK3C3, PIK3CB, PIK3CD, PIK3R1, PIK3R3, PIK3R4, PIK3R5, PIKFYVE, PIM1, PIM2, PIMREG, PIN1P1, PIP4P1, PIP4P2, PIP5K1B, PIP5K1C, PIP5KL1, PIPSL, PIRT, PISRT1, PITPNB, PITPNM3, PITX1, PITX2, PITX3,
PIWIL1, PIWIL2, PIWIL3, PJA1, PJVK, PKD1L1-AS1, PKD1L2, PKD1L3, PKD2, PKD2L1, PKDCC, PKHD1, PKHD1L1, PKIA, PKIB, PKLR, PKMYT1, PKN1, PKN3, PKNOX1, PKP1, PLA2G12A, PLA2G2A, PLA2G2F, PLA2G3,
PLAAT2, PLAAT3, PLAAT4, PLAC4, PLAC8, PLAC8L1, PLAGL1, PLAUR, PLBD1, PLCB4, PLCD1, PLCD3, PLCH1, PLCL1, PLCL2, PLCXD1, PLCXD2, PLCZ1, PLD5, PLEC, PLEK2, PLEKHA1, PLEKHA3, PLEKHA5, PLEKHA8,
PLEKHB1, PLEKHB2, PLEKHD1, PLEKHF1, PLEKHG1, PLEKHG2, PLEKHG4, PLEKHG4B, PLEKHG5, PLEKHM3, PLEKHN1, PLEKHS1, PLIN1, PLIN3, PLIN5, PLK1, PLLP, PLN, PLOD2, PLP1, PLPP2, PLPP4, PLPP5, PLPP6, PLPPR1,
PLPPR5, PLS1, PLS3, PLSCR1, PLSCR4, PLSCR5, PLXDC2, PLXNA1, PLXNA3, PLXNA4, PLXNB1, PLXNB2, PLXNB3, PLXNC1, PLXND1, PM20D2, PMAIP1, PMCH, PMEL, PMEPA1, PMFBP1, PML, PMM1, PMPCB, PMS1,
PMS2, PMS2P3, PNCK, PNKD, PNLIP, PNLIPRP2, PNMA8A, PNN, PNPLA1, PNPLA2, PNPLA4, PNPLA6, PNPLA7, PNPLA8, PNRC2, POC1B, POC5, PODN, POF1B, POGLUT1, POGLUT2, POGLUT3, POLA1, POLDIP2, POLDIP3,
POLE3, POLG, POLK, POLQ, POLR1H, POLR1HASP, POLR2F, POLR2H, POLR2J, POLR2J2, POLR2K, POLR2M, POLR3B, POLR3D, POLR3H, POM121, POM121C, POM121L1P, POMGNT1, POMGNT2, POMP, POMT1, POMT2, PON2, PON3,
POPDC1, POPDC1-AS1, POPDC2, POR, POTEE, POTEF, POTEH, POTEKP, POU1F1, POU2AF1, POU2AF2, POU2AF3, POU2F1, POU4F3, POU5F1, POU5F1P4, POU5F2, POU6F1, POU6F2, PP2D1, PPAN, PPAN-P2RY11, PPARA, PPARD, PPARG,
PPARGC1A, PPARGC1B, PPAT, PPBP, PPBPP2, PPCS, PPEF1, PPFIA1, PPFIBP2, PPIA, PPIAL4A, PPIAL4C, PPIAL4D, PPIAL4E, PPIAL4F, PPID, PPIG, PPIL1, PPIL4, PPIP5K1, PPM1A, PPM1B, PPM1D, PPM1E, PPM1F,
PPM1G, PPM1J, PPM1K, PPP1CB, PPP1R11, PPP1R12A, PPP1R13L, PPP1R14C, PPP1R14D, PPP1R16A, PPP1R16B, PPP1R18, PPP1R1B, PPP1R1C, PPP1R2, PPP1R21, PPP1R3B, PPP1R3C, PPP1R3D, PPP1R3E, PPP1R3F, PPP1R3G, PPP1R8, PPP1R9A, PPP2R2B,
PPP2R2C, PPP2R3B, PPP2R5B, PPP2R5C, PPP2R5E, PPP3CA-DT, PPP3CB, PPP4R1L, PPP6R1, PPP6R2, PPP6R3, PPT2, PPT2-EGFL8, PPWD1, PPY, PQBP1, PRAC1, PRAF2, PRAME, PRAMEF10, PRAMEF11, PRAMEF12, PRAMEF15, PRAMEF2, PRAMEF4,
PRAMEF5, PRAMEF6, PRAMEF7, PRAMEF8, PRAMEF9, PRB1, PRB2, PRB3, PRB4, PRCC, PRCP, PRDM1, PRDM10, PRDM2, PRDM4, PRDM6, PRDM7, PRDX4, PRDX5, PRDX6, PRELID1, PRELID3A, PREP, PREPL, PREX2,
PRG2, PRH1, PRH1-PRR4, PRH2, PRICKLE2, PRICKLE3, PRICKLE4, PRIMA1, PRIMPOL, PRKAB1, PRKAB2, PRKACB, PRKACG, PRKAG1, PRKAG2, PRKAG3, PRKAR1B, PRKCB, PRKCD, PRKCE, PRKCH, PRKCI, PRKCZ, PRKD2, PRKD3,
PRKG1, PRKN, PRKRA, PRL, PRLH, PRLHR, PRLR, PRM1, PRM2, PRMT2IP, PRMT5, PRMT7, PRND, PRNP, PRODH, PROKR1, PROKR2, PROM2, PRORP, PROSER2, PROSER3, PRPF3, PRPF31, PRPF38A, PRPF38B,
PRPF39, PRPF40A, PRPF8, PRPH2, PRPS2, PRPSAP1, PRPSAP2, PRR14L, PRR16, PRR18, PRR19, PRR20A, PRR20B, PRR20C, PRR20D, PRR20E, PRR23C, PRR29, PRR32, PRR5L, PRR9, PRRC2A, PRRG1, PRRG3, PRRX1,
PRRX2, PRSS12, PRSS2, PRSS3, PRSS30P, PRSS35, PRSS37, PRSS3P2, PRSS50, PRSS54, PRSS57, PRTN3, PRUNE2, PRXL2C, PRY, PRY2, PSAP, PSAT1, PSD, PSD2, PSD3, PSD4, PSEN2, PSENEN, PSG1,
PSG3, PSG4, PSG5, PSG6, PSMA1, PSMA3, PSMA3-AS1, PSMA4, PSMA5, PSMA6, PSMA8, PSMB2, PSMB5, PSMB6, PSMB8, PSMC1, PSMC5, PSMD1, PSMD2, PSMD4, PSMD5, PSMD7, PSMD8, PSMD9, PSME2,
PSME3IP1, PSME4, PSMG2, PSMG3, PSMG3-AS1, PSMG4, PSORS1C3, PSTPIP1, PSTPIP2, PTAFR, PTAR1, PTBP1, PTBP2, PTCD1, PTCD2, PTCH1, PTCHD3, PTDSS1, PTDSS2, PTF1A, PTGDR, PTGDR2, PTGER2, PTGER3, PTGER4,
PTGES, PTGFR, PTGFRN, PTGR1, PTGS1, PTGS2, PTH1R, PTHLH, PTK2B, PTK7, PTOV1, PTPA, PTPDC1, PTPN12, PTPN20, PTPN3, PTPN5, PTPN6, PTPRB, PTPRCAP, PTPRF, PTPRH, PTPRK, PTPRN, PTPRO,
PTPRR, PTPRT, PTPRZ1, PTRH2, PTRHD1, PTTG1IP, PTX3, PTX4, PUM3, PURG, PUS10, PUS3, PVALB, PVT1, PWRN1, PWRN2, PWWP2A, PWWP3B, PXDN, PXT1, PXYLP1, PYCR2, PYDC1, PYDC2, PYGB,
PYGL, PYGM, PYGO1, PYGO2, PYHIN1, PYM1, PYROXD1, PYY, PYY2, PZP, QARS, QKI, QPCTL, QPRT, QRFPR, QRSL1, QTRT2, R3HCC1, RAB10, RAB11A, RAB11B, RAB11FIP3, RAB11FIP4, RAB11FIP5, RAB14,
RAB15, RAB17, RAB18, RAB19, RAB21, RAB26, RAB27A, RAB27B, RAB29, RAB2A, RAB2B, RAB32, RAB34, RAB36, RAB37, RAB3A, RAB3IL1, RAB3IP, RAB40C, RAB43, RAB4A, RAB5A, RAB9BP1, RABEPK, RABGAP1,
RABGGTA, RAC2, RACGAP1P1, RAD1, RAD17, RAD18, RAD21-AS1, RAD23A, RAD23B, RAD50, RAD51AP1, RAD51AP2, RAD51C, RAD51L3-RFFL, RAD9A, RADIL, RAE1, RAET1G, RAET1L, RAF1, RAG1, RAI14, RALBP1, RALGAPA2, RALGAPB,
RALGDS, RALGPS1, RALY, RALYL, RAMAC, RAMP2, RANBP3, RANBP3L, RANBP9, RANGAP1, RAP1GAP, RAP1GAP2, RAP1GDS1, RAP2A, RAPGEF2, RAPGEF3, RAPGEF5, RAPH1, RARA, RARB, RASA1, RASA4CP, RASAL2, RASD1, RASGRP3,
RASL11B, RASSF10, RASSF2, RASSF4, RASSF5, RASSF6, RASSF8, RAVER2, RB1, RB1CC1, RBBP5, RBBP6, RBBP7, RBBP8NL, RBBP9, RBCK1, RBFOX1, RBFOX2, RBIS, RBKS, RBM10, RBM11, RBM12B-AS1, RBM19, RBM23,
RBM24, RBM26, RBM33, RBM39, RBM4, RBM41, RBM42, RBM43, RBM44, RBM46, RBM47, RBM4B, RBMS1, RBMX, RBMXL1, RBMY3AP, RBP4, RBP5, RBP7, RBPJ, RC3H1, RCAN1, RCAN3, RCBTB2, RCC1,
RCC1L, RCCD1, RCE1, RCHY1, RCOR2, RCSD1, RDH13, RDH14, RDH16, RDH8, RDM1, RECK, RECQL5, REEP1, REEP3, REEP5, REG1A, REG3G, REG4, RELL2, RELT, REM2, REP15, REPIN1, RERE,
RESF1, RETN, RETNLB, REV1, REV3L, REXO1L1P, REXO1L2P, REXO6P, RFC2, RFC4, RFESD, RFFL, RFLNA, RFLNB, RFPL2, RFPL4A, RFPL4B, RFWD3, RFX2, RFX3, RFX4, RFXAP, RGL1, RGL3, RGMA,
RGN, RGP1, RGPD3, RGPD4, RGPD8, RGS1, RGS12, RGS14, RGS17, RGS18, RGS19, RGS2, RGS20, RGS21, RGS3, RGS4, RGS5, RGS6, RGS9, RGSL1, RHAG, RHBDD1, RHBDF1, RHBDF2, RHBDL2,
RHCE, RHD, RHEBL1, RHNO1, RHO, RHOBTB1, RHOG, RHOQ, RHOT2, RHOU, RHOXF1, RHOXF2, RHOXF2B, RHPN1-AS1, RIBC1, RIC3, RIC8B, RICTOR, RIDA, RIF1, RIGI, RIMBP3C, RIMS1, RIN1, RINT1,
RIOK1, RIOK3, RIPK3, RIPOR1, RIPOR2, RIPOR3, RIPPLY2, RITA1, RLBP1, RLF, RMC1, RMDN1, RMDN2, RMDN3, RMI1, RMND1, RNASE1, RNASE10, RNASE11, RNASE2, RNASE3, RNASE9, RNASEH1, RNASEH2A, RNASEH2B,
RNASEK, RNASEK-C17orf49, RNASET2, RND3, RNF111, RNF112, RNF113B, RNF114, RNF115, RNF125, RNF128, RNF13, RNF138, RNF138P1, RNF148, RNF150, RNF169, RNF175, RNF182, RNF185, RNF2, RNF20, RNF208, RNF212, RNF222,
RNF32, RNF32-DT, RNF39, RNF4, RNF40, RNF41, RNF5, RNF5P1, RNF6, RNF7, RNH1, RNLS, RNMT, RNPS1, RNU12, RNU4ATAC, RNU5D-1, RNU5E-1, RNU6ATAC, RNY5, ROBO1, ROCK1P1, ROGDI, ROR2, RORA,
RORC, RP1-177G6.2, RPA3, RPAP3, RPE, RPF1, RPF2, RPH3A, RPL10, RPL10A, RPL11, RPL13, RPL13AP3, RPL13P5, RPL14, RPL17, RPL18A, RPL18AP3, RPL19, RPL23AP32, RPL23AP53, RPL23AP82, RPL24, RPL27, RPL28,
RPL29, RPL30, RPL31, RPL31P11, RPL32, RPL32P3, RPL34, RPL35A, RPL36, RPL38, RPL39, RPL4, RPL5, RPL6, RPL7L1, RPL9, RPN2, RPP14, RPP40, RPPH1, RPRML, RPS10P7, RPS14, RPS15A, RPS15AP10,
RPS18, RPS2, RPS23, RPS25, RPS26P11, RPS27A, RPS27L, RPS29, RPS4X, RPS5, RPS6KA1, RPS6KB1, RPS6KL1, RPS7P5, RPS8, RPTN, RPUSD3, RPUSD4, RRAGA, RRAGD, RRBP1, RREB1, RRM1, RRM2, RRN3P2,
RRN3P3, RRP1B, RRP7BP, RRP8, RS1, RSAD1, RSAD2, RSF1, RSKR, RSL24D1, RSPH1, RSPH3, RSPH4A, RSPO4, RSRP1, RSU1, RTBDN, RTCA, RTKN, RTKN2, RTL3, RTL8C, RTL9, RTN1, RTN4,
RTN4IP1, RTP2, RTP4, RTP5, RTTN, RUFY2, RUFY4, RUMY2, RUMY4, RUNX1, RUNX1-IT1, RUNX1T1, RUNX2, RUSF1, RXFP3, RXRA, RXRB, RXYLT1, RYK, RYR1, S100A12, S100A13, S100A5, S100A6, S100A7,
S100A7A, S100A7P3, S100G, S100PBP, S100Z, S1PR3, S1PR4, S1PR5, SAA1, SAA2, SAA2-SAA4, SACK1B, SACK1C, SACK1D, SACM1L, SAFB2, SAGE1, SALL2, SALL4, SAMD11, SAMD12, SAMD13, SAMD14, SAMD3, SAMD4A,
SAMD8, SAMD9, SAMD9L, SAMM50, SAMTOR, SAP18, SAP25, SAP30, SAP30BP, SAP30L, SAP30L-AS1, SAPCD2, SARDH, SARNP, SARS1, SASH1, SASH3, SASS6, SATB2, SATL1, SAV1, SAXO1, SAXO2, SAXO5, SAXO6

Set: GATA2 (human)
